# DNA nuclease activity

Organism: Macaca mulatta
Source: Gene Ontology annotations
Aspect: molecular function
Evidence codes: IBA biological aspect of ancestor; IEA electronic annotation

Catalysis of the cleavage of ester linkages within deoxyribonucleic acid.

Genes annotated directly (1):
- DFFB (DNA fragmentation factor subunit beta): enables, IBA; IEA

Genes annotated directly: enables, IEA (4):
DNASE1L1 DNASE1L3 DNASE1 DNASE1L2

Further genes annotated to more specific terms (73):
A0A5F7ZTT7, AEN, ALKBH1, ANKLE1, APEX1, APEX2, APLF, ASTE1, BIVM, DCLRE1A, DCLRE1B, DCLRE1C, DICER1, DNA2, DNASE2, DNASE2B, EME1, EME2, ERCC1, ERCC4, ERCC5, EXD2, EXO1, EXO5, EXOG,
FAN1, FEN1, GEN1, HMGA2, ISG20, LOC719262, MEIOB, MGME1, MLH1, MRE11, MUS81, N4BP2, NEIL1, NEIL2, NEIL3, NME5, NME7, NME8, NTHL1, OGG1, PLD3, PLD4, PMS1, PMS2, POLB,
POLE, POLG, RAD50, RAD51C, RAD9A, RAG1, RBBP8, REXO2, RPS3, SETMAR, SLC25A16, SLX1A, SND1, SPO11, TATDN1, TATDN3, TBC1D13, TREX1, XRCC1, XRCC3, XRCC5, XRCC6, ZRANB3

Identifier: GO:0004536
Synonyms: deoxyribonuclease activity
Parent terms: is a nuclease activity; is a catalytic activity, acting on DNA
Child terms with annotated genes: DNA endonuclease activity (60); DNA exonuclease activity (27)
